# Triangular shaped distal phalanges of the hand

Organism: Homo sapiens
Source: Human Phenotype Ontology gene annotations

Genes with this phenotype in their diseases (1):
- DDR2 (discoidin domain receptor tyrosine kinase 2): spondyloepimetaphyseal dysplasia-short limb-abnormal calcification syndrome (OMIM:271665)

Further genes annotated to more specific terms (1):
KCNH1

Identifier: HP:0009875
Synonyms: Triangular shaped outermost bone of the hand
Parent terms: is a Triangular shaped phalanges of the hand; is a Abnormal distal phalanx morphology of finger
Child terms with annotated genes: Triangular shaped distal phalanx of the thumb (1)
